TE10
Homo sapiens, Harmonizome dataset CCLE Cell Line Gene Expression Profiles

A immortal human esophagus-derived cell line cell that has the characteristics: Human cell line derived from esophageal cancer. Highly differentiated squamous cell carcinoma. TKG0261(Deposited from Tohoku Univ.). (Cell Line Ontology, CLO_0051372)

Set type: cell line
Association: gene-cell line associations by differential expression of gene across cell lines
Measurement: gene expression by microarray

High expression (368):
IGHMBP2, TOB2, EIF5, PPP6R2, DCUN1D1, EIF4G1, TBCCD1, LOC100507654, NCAPH2, ALKBH5, NEMF, TUBGCP6, MCCC1, ZNF410, TTPAL, BRD1, TOP3A, SETD3, DVL3, CHD8, FLII, SNAPC1, PMFBP1, LOC648987, ZNF839,
FRMD6-AS1, ALG12, LSAMP-AS1, XRCC3, AREL1, CLCA3P, SELENOO, RAI1, TIMM9, EIF2B5, PDLIM2, LOC286190, ANKRD31, LY6K, HJV, RNF31, RHO, TMEM41A, TEX13B, ATPAF2, TEDC1, IPO4, TOM1L2, ATP11B, OR1A2,
VTI1B, CCDC137, PARP2, CHTF8, NUP50, EP300, PNLDC1, GTSE1, DNAJB11, CRYGS, CDC42BPB, ANGEL1, WDR20, PGK2, CPSF7, LOC100128239, PRMT5, PARL, RFC4, PSMD2, ABCF3, TPCN2, TUSC7, AGO2, CBX6,
DDX24, PPP1R3A, MS4A5, LOC100499194, CHD4, KRTAP4-2, AP2M1, SIGLEC8, GRIN2D, RANGAP1, AKT1, DUS1L, VWA3B, TRPV5, RSPO4, TRIP11, CIMIP6, SCO2, KTN1, KCND3, HCG4, IGF1R, TRPC5, MRTO4, SLC22A13,
HMGXB4, NOL12, POLR3H, TRMT61A, C19orf47, KRT6A, HS3ST2, TTC19, C4orf17, DCAF5, CXXC1P1, CCDC85C, TTC5, ILRUN, NGDN, FAM186A, SREBF1, DEFB132, AJUBA, RMDN3, LINC01618, MAGEA11, MARK3, MAGEA10, PAX9,
YY1, OR2H1, EIF4A2, LMF2, TBC1D22A, MRTFA, GNRHR, DHH, OSGEP, FCN1, ZC3H7B, GNG13, JADE2, NXF1, LINC00301, COQ6, DAOA-AS1, YEATS2, UBE2U, ZFP41, SH3GL1P2, SMCR8, BRD2, A4GALT, MED9,
JOSD1, PPP1R13B, PKMYT1, TTLL5, COPS3, METTL3, ASCC2, WDR45B, SIPA1L1, PHETA2, SYCP2, RBM25, MIEF2, IL33R, ATL3, ADAMTSL3, CDCA4, IL9, HTR1A, BRD9, RPS19BP1, COA8, AGO1, FOXK2, YDJC,
RYR1, LOC400548, TRIO, HNRNPUL2, TAS2R40, FAM215A, AP1G2, NKX2-8, GAGE1, VPS4A, NPFF, BTBD6, CFAP107, OCLM, RANBP10, UTP4, CST13P, CNGB3, IFNA8, POLDIP3, CFHR5, TCF15, CEMP1, OR12D3, ITIH6,
RDH11, POU1F1, LOC375196, LRAT, TCF20, IL18BP, HMGB3P1, LTO1, PICK1, BCL2L2, SYCP1, CELA2B, ADORA2A-AS1, SLC9A1, MIB2, FSCN3, ELOA, PEMT, EMC9, SART1, PHAF1, ATN1, CENPBD1P, MCM5, MMP9,
SNW1, CHMP4A, TMEM95, KRT17, LOC100506691, FUT8, ALPI, MGC2889, EPCIP, ZDHHC5, USF2, NGRN, LOC145474, MTHFD1, PPFIA1, PPP4R3A, JRK, C3orf36, NRDE2, KLHL36, BAG5, NUMA1, UMODL1-AS1, RPS6KA4, FOXRED2,
RNF212, IGHV3-73, EXOC5, BAZ2A, MAP2K3, KNCN, PLAAT2, LOC100507033, STRN3, LOC100507217, NAA30, PRSS21, MICALL1, SENP2, IL17A, ARF6, ADH7, RNF40, GOPC, ICE1, AP4S1, PCSK6, H2BC1, PHKG2, SMC1B,
OR2J2, GHSR, RPL39L, SLC10A3, SLC16A8, PORCN, LINC00293, LINC03122, THAP11, MTA1, DGCR8, SIRT7, TNMD, AFG3L1P, VPS8, MAGEA1, TOX4, PIGL, USP36, TSC22D2, WNT8B, PADI3, TELO2, MAP3K9, LOC100505853,
FN3KRP, PLXNB2, GPATCH1, RNF7, SPMIP3, ADAT1, MMP25, KRT80, MIS18BP1, RTRAF, MIEF1, OR3A1, FER1L5, ZNF696, ICMT, TFAP4, SMCR5, RSPRY1, CPSF2, SIX4, PATE2, ACTL6A, DSC2, ZP2, LOC574538,
KRTAP4-6, PGP, YLPM1, DRG2, FOXI1, DNAJA4, IRX2, PLEK2, LRRC4, SOX2, NUP155, PCDH19, DKFZP434J0226, PIM3, EXOC3L2, TECTA, WDR88, PPP1R2C, DCBLD1, TRAV6, TONSL, LOC100506358, DROSHA, DESI1, EEF1D,
GID8, MROH1, TSLIG3C, TOGARAM1, DICER1, NRL, PLEC, NMUR2, ENTPD5, AKAP13, DRC2, ERG28, MYLK-AS1, VCPKMT, SMCO1, SLC39A4, SLC7A6OS, CRNN

Low expression (174):
ANGEL2, ITIH1, DRAM2, GAPDHS, SUMO1, PACC1, RRH, TMEM272, OSGEPL1, RCOR3, THYN1, LAMTOR2, SCAMP1, IFNA6, JAM2, INTS7, MUC17, SCRN2, C8G, GEMIN8, LOC100506331, TRAV21, ARPC5, BBIP1, WNT8A,
DENND4C, ACAD8, PLA2G5, SPATA16, RPS11, RNFT1, MFAP4, MXD4, ROPN1, KIZ, NAA38, PSMA2, DPEP2, NSL1, CH25H, YAF2, RWDD2A, TUBAL3, CCDC90B, SNAPC3, RPL15, SNAPIN, TANK, SMIM26, ABCC13,
SSR2, BTD, TATDN3, TSC1, MRPS14, CHRDL1, KRT24, GTF2H5, BORCS7, DNTT, HFM1, CC2D2B, GGPS1, CDK13, IFT81, LTC4S, GSX1, LPGAT1, TOMM20, RPS6KC1, SLC25A6, TBX20, LOC285768, ZNHIT3, AK3,
TMED5, NR5A1, WDSUB1, IGBP1, NKG7, FHIP2A, MYF6, MTMR6, ISCA1, TSNARE1, CAPSL, ELOC, CLDN5, IGHV2-5, MPC2, UQCC5, CRNKL1, TTYH1, SLC5A10, COX5B, CNPPD1, SWT1, SGCG, NDRG3, CD46,
MYT1L, SCN4B, SI, ATP5MG, NEK2, MTCH2, RPL23AP32, SERGEF, SANBR, RNASET2, MPLKIP, SNX30, LOC286437, LOC100505622, RRM2B, ZNF251, ATP6V1H, PIWIL2, LOC100506476, GABARAP, CDH7, LRRN4, ST6GALNAC4, NENF, HS2ST1,
CYSLTR1, TXNDC9, KBTBD4, IFT54, ESRG, LYZL6, UNC80, KCTD21, RIDA, PNKD, RPL13A, SPINK7, UTP25, NKPD1, COG6, VPS26B, ATP6V1C1, XRN2, LINC02961, PPIL6, COA5, VPS26C, PDHB, PDCD4, SLC17A5,
MITD1, BPTF, SPIN4, DYNC2LI1, TMX4, TOR1AIP2, RIC1, INPP4A, SDHAF4, RAD23B, DNASE1L2, LRRC27, PCDHB5, EIF1AX, HIBCH, RSPH3, CLRN1-AS1, TAS2R3, GCGR, PIGN, RFX5, CRBN, MFF, KRT37
